inositol phosphate metabolic process
Homo sapiens, Harmonizome dataset GO Biological Process Annotations 2025

The chemical reactions and pathways involving inositol phosphate, 1,2,3,4,5,6-cyclohexanehexol, with one or more phosphate groups attached. (Gene Ontology, GO_0043647)

Link: http://amigo.geneontology.org/amigo/term/GO:0043647
Set type: biological process
Association: gene-biological process associations from curated gene annotations
Measurement: association by literature curation

Genes (23):
- PPIP5K2 (diphosphoinositol pentakisphosphate kinase 2)
- INPP5A (inositol polyphosphate-5-phosphatase A)
- INPP4B (inositol polyphosphate-4-phosphatase type II B)
- OCRL (OCRL inositol polyphosphate-5-phosphatase)
- INPP5B (inositol polyphosphate-5-phosphatase B)
- PPIP5K1 (diphosphoinositol pentakisphosphate kinase 1)
- ITPKC (inositol-trisphosphate 3-kinase C)
- IP6K1 (inositol hexakisphosphate kinase 1)
- NUDT3 (nudix hydrolase 3)
- ITPKA (inositol-trisphosphate 3-kinase A)
- IP6K2 (inositol hexakisphosphate kinase 2)
- NUDT11 (nudix hydrolase 11)
- NUDT4 (nudix hydrolase 4)
- IP6K3 (inositol hexakisphosphate kinase 3)
- NUDT10 (nudix hydrolase 10)
- IPMK (inositol polyphosphate multikinase)
- IPPK (inositol-pentakisphosphate 2-kinase)
- INPP4A (inositol polyphosphate-4-phosphatase type I A)
- MINPP1 (multiple inositol-polyphosphate phosphatase 1)
- INPP5J (inositol polyphosphate-5-phosphatase J)
- ITPKB (inositol-trisphosphate 3-kinase B)
- NUDT4B (nudix hydrolase 4B)
- SYNJ1 (synaptojanin 1)
